POTEG
Homo sapiens, miEAA, miRTarBase mature

microRNAs (123):
hsa-let-7a-5p, hsa-let-7b-5p, hsa-let-7c-5p, hsa-let-7d-5p, hsa-let-7e-5p, hsa-let-7f-5p, hsa-let-7g-5p, hsa-let-7i-5p, hsa-miR-1185-5p, hsa-miR-1227-3p, hsa-miR-1237-3p, hsa-miR-1248, hsa-miR-1273h-5p, hsa-miR-1275, hsa-miR-1287-5p, hsa-miR-134-3p, hsa-miR-136-5p, hsa-miR-149-3p, hsa-miR-1914-5p, hsa-miR-196a-5p, hsa-miR-196b-5p, hsa-miR-202-3p, hsa-miR-20a-3p, hsa-miR-223-3p, hsa-miR-2277-3p,
hsa-miR-26b-5p, hsa-miR-30b-3p, hsa-miR-3138, hsa-miR-3151-3p, hsa-miR-3154, hsa-miR-3194-5p, hsa-miR-3202, hsa-miR-323a-5p, hsa-miR-324-5p, hsa-miR-3605-5p, hsa-miR-3616-3p, hsa-miR-3622b-5p, hsa-miR-3651, hsa-miR-3674, hsa-miR-3679-5p, hsa-miR-3689a-3p, hsa-miR-3689b-3p, hsa-miR-3689c, hsa-miR-3692-5p, hsa-miR-376a-3p, hsa-miR-376b-3p, hsa-miR-423-3p, hsa-miR-4265, hsa-miR-4277, hsa-miR-4289,
hsa-miR-4296, hsa-miR-4322, hsa-miR-4327, hsa-miR-433-3p, hsa-miR-4436b-3p, hsa-miR-4458, hsa-miR-449b-3p, hsa-miR-4500, hsa-miR-4520-3p, hsa-miR-4525, hsa-miR-4533, hsa-miR-4632-5p, hsa-miR-4660, hsa-miR-4665-5p, hsa-miR-4685-5p, hsa-miR-4686, hsa-miR-4704-3p, hsa-miR-4710, hsa-miR-4715-3p, hsa-miR-4716-5p, hsa-miR-4723-5p, hsa-miR-4728-5p, hsa-miR-4755-3p, hsa-miR-4761-3p, hsa-miR-4793-5p,
hsa-miR-4802-3p, hsa-miR-488-5p, hsa-miR-5006-5p, hsa-miR-5010-5p, hsa-miR-515-5p, hsa-miR-519e-5p, hsa-miR-544a, hsa-miR-556-5p, hsa-miR-5698, hsa-miR-584-3p, hsa-miR-598-5p, hsa-miR-601, hsa-miR-6071, hsa-miR-625-5p, hsa-miR-628-5p, hsa-miR-640, hsa-miR-645, hsa-miR-6735-5p, hsa-miR-6775-5p, hsa-miR-6779-5p, hsa-miR-6780a-5p, hsa-miR-6785-5p, hsa-miR-6795-3p, hsa-miR-6799-5p, hsa-miR-6825-5p,
hsa-miR-6826-3p, hsa-miR-6837-5p, hsa-miR-6841-5p, hsa-miR-6868-3p, hsa-miR-6870-5p, hsa-miR-6879-5p, hsa-miR-6883-5p, hsa-miR-6887-3p, hsa-miR-7106-5p, hsa-miR-7111-5p, hsa-miR-7154-5p, hsa-miR-7161-3p, hsa-miR-765, hsa-miR-7843-5p, hsa-miR-8075, hsa-miR-8078, hsa-miR-876-3p, hsa-miR-885-3p, hsa-miR-92a-3p, hsa-miR-93-3p, hsa-miR-942-3p, hsa-miR-942-5p, hsa-miR-98-5p
